LMOD3 (Homo sapiens): relations recorded in MSigDB transcription factor motif sets

LMOD3 has its expression controlled by FOXM1; HNF4A; ITGAL; JUN; NF1; NKX2-1; NR1H4; NR2F2; PITX2; REPIN1.